Organism: Homo sapiens
Source: miEAA, GO Annotations indirect mature

microRNAs (135):
hsa-let-7a-3p, hsa-let-7a-5p, hsa-let-7b-5p, hsa-let-7c-5p, hsa-let-7e-5p, hsa-miR-101-3p, hsa-miR-106b-3p, hsa-miR-106b-5p, hsa-miR-107, hsa-miR-10b-3p, hsa-miR-1236-3p, hsa-miR-124-3p, hsa-miR-1245b-5p, hsa-miR-1249-5p, hsa-miR-125a-5p, hsa-miR-125b-5p, hsa-miR-128-3p, hsa-miR-129-5p, hsa-miR-1295b-3p, hsa-miR-1297, hsa-miR-1298-5p, hsa-miR-1306-5p, hsa-miR-130b-3p, hsa-miR-134-3p, hsa-miR-146b-5p,
hsa-miR-148a-5p, hsa-miR-149-3p, hsa-miR-149-5p, hsa-miR-155-5p, hsa-miR-15b-5p, hsa-miR-17-5p, hsa-miR-18a-3p, hsa-miR-190a-3p, hsa-miR-1910-3p, hsa-miR-192-5p, hsa-miR-193a-3p, hsa-miR-193b-3p, hsa-miR-194-5p, hsa-miR-196a-5p, hsa-miR-203a-3p, hsa-miR-204-5p, hsa-miR-205-5p, hsa-miR-20a-5p, hsa-miR-20b-5p, hsa-miR-21-5p, hsa-miR-211-5p, hsa-miR-221-3p, hsa-miR-223-3p, hsa-miR-24-3p, hsa-miR-25-3p,
hsa-miR-2682-5p, hsa-miR-26a-5p, hsa-miR-26b-5p, hsa-miR-302c-5p, hsa-miR-3119, hsa-miR-3142, hsa-miR-3159, hsa-miR-3168, hsa-miR-3173-3p, hsa-miR-335-3p, hsa-miR-335-5p, hsa-miR-338-3p, hsa-miR-339-5p, hsa-miR-34a-5p, hsa-miR-34b-5p, hsa-miR-3686, hsa-miR-370-3p, hsa-miR-374a-5p, hsa-miR-423-3p, hsa-miR-4277, hsa-miR-4287, hsa-miR-433-3p, hsa-miR-4446-5p, hsa-miR-4465, hsa-miR-4474-3p,
hsa-miR-4476, hsa-miR-449c-5p, hsa-miR-4510, hsa-miR-4533, hsa-miR-4659a-3p, hsa-miR-4659b-3p, hsa-miR-4685-3p, hsa-miR-4715-3p, hsa-miR-4722-3p, hsa-miR-4728-5p, hsa-miR-4736, hsa-miR-4753-3p, hsa-miR-4755-5p, hsa-miR-4779, hsa-miR-484, hsa-miR-494-3p, hsa-miR-5006-3p, hsa-miR-5007-3p, hsa-miR-500b-3p, hsa-miR-5011-5p, hsa-miR-503-5p, hsa-miR-505-3p, hsa-miR-5088-3p, hsa-miR-519d-3p, hsa-miR-552-5p,
hsa-miR-584-3p, hsa-miR-6127, hsa-miR-6129, hsa-miR-6130, hsa-miR-6133, hsa-miR-615-3p, hsa-miR-627-3p, hsa-miR-6511a-5p, hsa-miR-6513-3p, hsa-miR-6515-3p, hsa-miR-653-5p, hsa-miR-6727-3p, hsa-miR-6753-3p, hsa-miR-6785-5p, hsa-miR-6797-5p, hsa-miR-6808-5p, hsa-miR-6809-3p, hsa-miR-6832-3p, hsa-miR-6875-3p, hsa-miR-6876-5p, hsa-miR-6883-5p, hsa-miR-6891-5p, hsa-miR-6893-5p, hsa-miR-7107-3p, hsa-miR-7111-5p,
hsa-miR-7113-3p, hsa-miR-7114-5p, hsa-miR-744-5p, hsa-miR-766-5p, hsa-miR-93-3p, hsa-miR-93-5p, hsa-miR-935, hsa-miR-940, hsa-miR-99a-5p, hsa-miR-99b-5p

microRNA set: sequence-specific mRNA binding (GO:1990825)
